# dilated endolymphatic duct

Organism: Mus musculus
Source: Mouse Genome Informatics, Mammalian Phenotype annotations of single-gene genotypes

stretched or widened aperture of the luminal space of the endolymphatic duct

Genes whose perturbation gives this phenotype (12):
- Atp6v0a4 (ATPase, H+ transporting, lysosomal V0 subunit A4): Atp6v0a4<tm1.1Fekf>/Atp6v0a4<tm1.1Fekf> PMID:22872862
- Atp6v1b1 (ATPase, H+ transporting, lysosomal V1 subunit B1): Atp6v1b1<vtx>/Atp6v1b1<vtx> PMID:28934385
- Cachd1 (cache domain containing 1): Cachd1<em1Kjn>/Cachd1<em1Kjn> PMID:34388681
- Efnb2 (ephrin B2): Efnb2<tm1Henk>/Efnb2<tm1Henk> PMID:17158005
- Foxi1 (forkhead box I1): Foxi1<tm1Sven>/Foxi1<tm1Sven> PMID:12642503
- Lmx1a (LIM homeobox transcription factor 1 alpha): Lmx1a<bsd>/Lmx1a<bsd> PMID:23226461; Lmx1a<mtl>/Lmx1a<mtl> PMID:23226461
- Pax2 (paired box 2): Pax2<1Neu>/Pax2<1Neu> PMID:8943028
- Pou3f4 (POU domain, class 3, transcription factor 4): Pou3f4<tm1Cren>/Y PMID:10407036
- Six1 (sine oculis-related homeobox 1): Six1<tm1Kwk>/Six1<tm1Kwk> PMID:14695375
- Slc26a4 (solute carrier family 26, member 4): Slc26a4<tm1Egr>/Slc26a4<tm1Egr> PMID:11152663; Slc26a4<tm1Egr>/Slc26a4<tm1Egr> PMID:14690057; Slc26a4<tm1.1Dontu>/Slc26a4<tm1.1Dontu> PMID:21811566; 1 more
- Tbx1 (T-box 1): Tbx1<tm1Pa>/Tbx1<tm1Pa> PMID:15652707
- Zeb1 (zinc finger E-box binding homeobox 1): Zeb1<Tw>/Zeb1<+> PMID:13539273

Identifier: MP:0006012
Synonyms: dilated endolymphatic ducts; endolymphatic duct dilation; inner ear hydrops
Parent terms: is a abnormal endolymphatic duct morphology
